# Cholesterol biosynthesis

Organism: Mus musculus
Source: PANTHER Pathway, Enrichment Map gene sets
Note: members projected from human orthologs

Genes (10):
Fdft1, Fdps, Ggps1, Hmgcr, Lss, Mvd, Mvk, Pdss1, Pmvk, Sqle

Identifier: P00014
